# mitotic spindle organization (GO:0007052)

Organism: Drosophila melanogaster
Source: FlyEnrichr library GO Biological Process GeneRIF
Set type: genes linked to the term through PubMed papers that mention both

Genes (10):
- CYLD (Cylindromatosis)
- Plp (Pericentrin-like protein)
- mud (mushroom body defect)
- koi (klaroid)
- klar (klarsicht)
- crb (crumbs)
- Klp61F (Kinesin-like protein at 61F)
- cnn (centrosomin)
- sau (sauron)
- SAK (Sak kinase)
